# LINC01945

Organism: Homo sapiens
Source: Enrichr library lncHUB lncRNA Co-Expression
Set type: genes whose expression correlates most with the named gene across public RNA-seq samples
Resource: https://amp.pharm.mssm.edu/lnchub/

Genes (100):
SH3KBP1, PCMTD2, MOSMO, EDNRB, ITIH5, CHL1, B4GALT6, LAMC1, SDCBP, TRIB2, AKAP6, NID1, CNIH3, SOX5, SOX11, MAGEC2, F2R, HMGA2, RNF157, PDE7B, DLX1, FTMT, MYO10, ANKS1A, RHOJ,
S1PR2, ANGPTL7, CDH19, B3GALT1, NDST3, ZC3H13, LOXL3, FOXD3, ITIH6, COL20A1, HOXD13, POLR1B, HMCN1, TRAF1, WNT16, MEGF10, BHLHE22, LOXL4, WWTR1, SLC20A1, EDN3, NES, GNG7, SLC35B4, SOX10,
SRGAP2, DAGLA, CORO2B, PHLDB1, MAP4K4, AIMP1, NGFR, LGI4, EMILIN1, SORCS1, IGSF11, IFI16, THBS2, LAMA4, PCDH7, C8orf48, MMP16, COTL1, C5orf58, MOXD1, PLOD3, ITGB3, SPRY2, OPRPN, ST3GAL2,
KIRREL1, FREM1, MAGEC1, SH3TC2, MIA, RNF175, GNG2, F2RL2, PRAME, CNTN4, SRPX, SEMA3A, SERPINE2, CCDC50, TRIM51, MIA-RAB4B, PCOLCE, SPRY4, INSC, PHC2, CSPG4, CHAD, EYA1, TNFRSF19, AP1S2
